PHF6 (PHD finger protein 6) (part 1 of 2)
Homo sapiens, TFLink, small- and large-scale evidence

Targets (4654):
A1BG, AAAS, AAGAB, AAMP, AANAT, AAR2, AATF, ABAT, ABCA3, ABCA5, ABCD4, ABCF1, ABCF2, ABCF3, ABCG1, ABHD12, ABHD16A, ABHD17B, ABHD5, ABI1, ABI2, ABLIM3, ABR, ABTB2, ABTB3,
ACAA2, ACACA, ACAD10, ACAD9, ACADM, ACADVL, ACAP3, ACAT1, ACAT2, ACBD3, ACBD4, ACBD6, ACD, ACER2, ACER3, ACO2, ACOT11, ACOT13, ACOT8, ACOX3, ACP1, ACP2, ACSF3, ACSL1, ACSL3,
ACSL4, ACSS2, ACTB, ACTG1, ACTL6A, ACTN4, ACTR10, ACTR1B, ACTR2, ACTR5, ACVR1C, ACVR2B, ACYP2, ADA, ADAM11, ADAM15, ADAM17, ADAM19, ADAM23, ADAMTS15, ADAMTS17, ADAMTS19, ADAMTS7, ADAMTSL5, ADAT1,
ADAT2, ADCK1, ADCK2, ADCK5, ADCY3, ADCY9, ADD1, ADD2, ADD3, ADGRA3, ADGRB2, ADGRD1, ADGRE3, ADGRF3, ADGRL1, ADISSP, ADM2, ADNP, ADNP2, ADO, ADORA2A, ADPGK, ADPRS, ADRA1B, ADRA2B,
ADRB1, ADRM1, ADSS1, AEBP2, AFF1, AFF3, AFG2B, AFG3L2, AGA, AGAP3, AGBL3, AGBL5, AGFG1, AGK, AGO1, AGO2, AGO3, AGPAT2, AGPAT3, AGRN, AGTPBP1, AHCTF1, AHI1, AHSA2P, AIDA,
AIF1L, AIMP1, AJUBA, AK6, AK9, AKAP1, AKAP17A, AKAP5, AKAP7, AKAP8, AKAP9, AKIP1, AKIRIN2, AKR1D1, AKR7A2, AKT1S1, AKT2, AKT3, ALAD, ALAS1, ALDH18A1, ALDH3A2, ALDH4A1, ALDH5A1, ALDH6A1,
ALDOA, ALG1, ALG2, ALG5, ALG6, ALG8, ALKAL2, ALKBH4, ALYREF, AMER3, AMFR, AMIGO1, AMIGO3, AMMECR1, AMZ2, ANAPC11, ANAPC2, ANAPC5, ANAPC7, ANG, ANGEL1, ANGPTL6, ANKEF1, ANKH, ANKLE2,
ANKMY1, ANKRD11, ANKRD12, ANKRD13A, ANKRD13B, ANKRD16, ANKRD28, ANKRD29, ANKRD31, ANKRD37, ANKRD40, ANKRD50, ANKRD52, ANKRD54, ANKS3, ANKS6, ANKZF1, ANO10, ANP32A, ANP32B, AP1M1, AP1S1, AP2A1, AP2M1, AP3B1,
AP3B2, AP3D1, AP4B1, AP4E1, AP5S1, AP5Z1, APBA1, APBA3, APBB1IP, APBB2, APBB3, APC2, APEH, APH1B, API5, APIP, APOM, APTX, ARAP1, ARAP2, ARB2A, ARF1, ARF5, ARFGAP1, ARFGAP2,
ARFGAP3, ARFGEF1, ARFGEF2, ARHGAP21, ARHGAP22, ARHGAP28, ARHGAP29, ARHGAP30, ARHGAP32, ARHGAP4, ARHGAP42, ARHGAP45, ARHGEF11, ARHGEF12, ARHGEF18, ARHGEF3, ARHGEF37, ARHGEF39, ARID1A, ARID1B, ARID3A, ARID3B, ARID4B, ARIH1, ARIH2,
ARK2N, ARL14EP, ARL2, ARL2-SNX15, ARL2BP, ARL4A, ARL4C, ARMC2, ARMC6, ARMC9, ARPC1A, ARPC2, ARPC4, ARPC4-TTLL3, ARPC5L, ARPP19, ARRB1, ARRDC3, ARRDC4, ARSA, ARV1, ARVCF, ASAP2, ASB1, ASB13,
ASB6, ASCC2, ASCC3, ASF1B, ASH1L, ASH2L, ASIC3, ASL, ASPHD1, ASPHD2, ASPNAT, ASPSCR1, ASXL1, ATAD3B, ATF1, ATF5, ATG10, ATG101, ATG13, ATG16L1, ATG16L2, ATG4B, ATG4D, ATG9A, ATM,
ATOSA, ATOSB, ATP11A, ATP11B, ATP13A2, ATP13A3, ATP1A1, ATP1A3, ATP1B3, ATP2A2, ATP2C1, ATP5F1D, ATP5F1E, ATP5MC2, ATP5MC3, ATP5MG, ATP5MJ, ATP5PB, ATP5PD, ATP6V0B, ATP6V0D1, ATP6V0E1, ATP6V0E2, ATP6V1C1, ATP6V1D,
ATP6V1E2, ATP6V1H, ATP8A1, ATP8B2, ATP9B, ATPAF1, ATPAF2, ATPSCKMT, ATR, ATRIP, ATXN2, ATXN3, ATXN7L1, AUP1, AURKB, AUTS2, AXIN2, AZI2, B3GALT4, B3GALT6, B3GLCT, B3GNT8, B4GALNT1, B4GALT1, B4GALT4,
B4GALT5, B4GALT6, B4GALT7, B4GAT1, BABAM2, BACH2, BAD, BAG3, BAG5, BAG6, BAIAP2, BAIAP2L1, BAIAP3, BANP, BAP1, BARHL1, BAX, BAZ1B, BBIP1, BBOF1, BBS12, BBS2, BBX, BCAP29, BCAR3,
BCAS4, BCKDHA, BCKDHB, BCKDK, BCL2, BCL2L11, BCR, BCS1L, BDH1, BDP1, BEND3, BEND5, BEND7, BET1L, BFSP1, BICD1, BICD2, BICDL1, BID, BIN2, BIN3, BIRC2, BIRC5, BIVM, BLM,
BLOC1S2, BLTP2, BLTP3A, BMAL1, BMF, BMI1, BMP4, BMP8A, BMP8B, BMPR1A, BMPR2, BMS1, BNC1, BNIP3, BNIP3L, BOD1L1, BOLA1, BOLA3, BOP1, BORCS8, BPGM, BPHL, BPNT2, BRAF, BRAP,
BRD1, BRD10, BRD2, BRD3, BRD3OS, BRD4, BRD7, BRD9, BRF1, BRI3, BRIX1, BRK1, BRME1, BROX, BRPF1, BRSK1, BSCL2, BSG, BSN, BSPRY, BTAF1, BTBD2, BTBD3, BTBD7, BTBD9,
BTRC, BUB3, BUD23, BUD31, BZW1, C11orf68, C11orf98, C12orf57, C12orf76, C14orf119, C14orf39, C15orf40, C15orf61, C17orf58, C17orf75, C19orf38, C19orf44, C19orf47, C19orf53, C1orf159, C1orf174, C1orf35, C1orf50, C1orf52, C1QBP,
C1QL1, C2orf42, C2orf81, C2orf92, C4orf33, C4orf36, C5orf24, C6orf136, C6orf141, C6orf62, C7orf25, C8orf58, C8orf82, C9orf40, C9orf43, C9orf78, C9orf85, CA11, CA13, CAB39, CACFD1, CACNA1C, CACNA1G, CACNA2D2, CACNA2D4,
CACNB1, CACNB2, CACNB3, CACTIN, CACUL1, CADM2, CADM3, CADM4, CAGE1, CALB2, CALM1, CALM2, CALM3, CALR3, CAMK2D, CAMKK1, CAMKK2, CAMKMT, CAMSAP2, CAMSAP3, CAMTA1, CAP1, CAPN1, CAPN10, CAPN15,
CAPN5, CAPN7, CAPN8, CAPS2, CAPZB, CARD11, CARD19, CARHSP1, CARM1, CARMIL1, CARMIL2, CARNMT1, CARS2, CASC3, CASK, CASP2, CAST, CAT, CATSPERD, CBFA2T2, CBFB, CBL, CBLB, CBLL1, CBLN2,
CBX3, CBX8, CC2D1A, CCAR2, CCDC106, CCDC107, CCDC110, CCDC112, CCDC12, CCDC126, CCDC13, CCDC157, CCDC171, CCDC174, CCDC30, CCDC40, CCDC47, CCDC57, CCDC59, CCDC66, CCDC7, CCDC82, CCDC85A, CCDC85C, CCDC88A,
CCDC92, CCDC97, CCHCR1, CCM2, CCM2L, CCNB2, CCND1, CCND2, CCND3, CCNDBP1, CCNI, CCNJL, CCNK, CCNO, CCNQ, CCNT2, CCNYL1, CCS, CCSAP, CCSER2, CCT4, CCT5, CCT6B, CD248, CD274,
CD2AP, CD320, CD47, CD63, CD83, CDAN1, CDC16, CDC25B, CDC25C, CDC26, CDC34, CDC37L1, CDC42, CDC42BPA, CDC42SE2, CDC50A, CDC73, CDCA2, CDCA5, CDCA7, CDH15, CDH23, CDH24, CDH4, CDHR2,
CDHR3, CDK1, CDK10, CDK11A, CDK16, CDK17, CDK19, CDK20, CDK2AP1, CDK2AP2, CDK4, CDK5, CDK5R1, CDK5RAP1, CDK5RAP3, CDK7, CDKL1, CDKL3, CDKN1B, CDKN2C, CDKN2D, CDKN3, CDNF, CDON, CDPF1,
CDR2, CDT1, CDV3, CDYL, CEBPA, CEBPE, CECR2, CELF1, CELF5, CELF6, CELSR2, CEMIP2, CENPA, CENPB, CENPBD1P, CENPF, CENPH, CENPM, CENPO, CENPT, CENPU, CENPV, CEP104, CEP164, CEP170B,
CEP19, CEP43, CEP57, CEP72, CEP95, CERK, CERS2, CERS4, CERS6, CERT1, CES2, CFAP184, CFAP20DC, CFAP276, CFAP410, CFAP61, CFAP68, CFAP73, CFAP96, CFAP97, CFAP99, CFL2, CFLAR, CGB7, CGGBP1,
CHAMP1, CHCHD6, CHD2, CHD7, CHD9, CHEK1, CHEK2, CHGB, CHIC2, CHID1, CHMP1B, CHMP3, CHMP6, CHN1, CHP1, CHPT1, CHRAC1, CHRNA3, CHRNA7, CHRNB2, CHST11, CHST12, CHST14, CHST15, CHSY3,
CHTF18, CHTF8, CHTOP, CHUK, CHURC1, CHURC1-FNTB, CIAO1, CIAO2B, CIAO3, CIC, CIPC, CIRBP, CISD2, CISD3, CISH, CIZ1, CKAP2, CKAP2L, CKAP5, CKS2, CLASP2, CLASRP, CLCN2, CLCN6, CLCN7,
CLEC16A, CLGN, CLIC1, CLIC4, CLIP2, CLIP4, CLK1, CLK2, CLK3, CLN5, CLN6, CLN8, CLPB, CLPTM1L, CLPX, CLTB, CLTC, CLYBL, CMIP, CMPK1, CMPK2, CMSS1, CMTM3, CMTM8, CMTR1,
CMTR2, CNBP, CNDP1, CNIH2, CNIH3, CNNM2, CNOT3, CNOT6, CNOT8, CNOT9, CNP, CNPPD1, CNPY4, CNST, CNTFR, CNTN2, COA1, COA5, COA8, COBL, COBLL1, COCH, COG1, COG4, COG8,
COIL, COL6A1, COL9A2, COLGALT1, COMMD1, COMMD10, COMMD4, COMMD5, COMMD7, COMMD8, COMT, COPA, COPB2, COPG1, COPRS, COPS3, COPS5, COPS6, COPS8, COQ10B, COQ3, COQ4, COQ8A, COQ8B, COQ9,
CORO1A, COTL1, COX10, COX15, COX20, COX4I1, COX7A2L, CPAP, CPD, CPEB1, CPEB2, CPEB3, CPEB4, CPLANE1, CPLANE2, CPLX3, CPNE1, CPNE8, CPSF2, CPSF7, CPT1C, CRABP2, CRACD, CRACR2A, CRAMP1,
CREB1, CREB3, CREBBP, CREBL2, CREBZF, CRELD1, CRELD2, CRIP3, CRLS1, CRNKL1, CROCC, CRTAP, CRTC1, CRTC3, CRYBG3, CSAD, CSF1, CSGALNACT2, CSK, CSKMT, CSNK1A1, CSNK1G1, CSNK1G2, CSNK2A1, CSNK2A2,
CSPP1, CSTPP1, CT62, CTBS, CTC1, CTCF, CTDNEP1, CTDSP1, CTDSPL, CTHRC1, CTIF, CTNNA1, CTNNA2, CTNNB1, CTNNBIP1, CTPS1, CTSA, CTSC, CTSF, CTSV, CTTN, CUEDC1, CUL2, CUL3, CUL4A,
CUL5, CUTC, CWC15, CWC25, CXADR, CXCL16, CXCR4, CYB561D2, CYB5R4, CYBC1, CYBRD1, CYC1, CYFIP2, CYLD, CYP27B1, CYP2R1, CYP2U1, CYP39A1, CYP46A1, CYREN, CZIB, D2HGDH, DAB1, DAGLA, DAGLB,
DALRD3, DAP, DAXX, DAZAP1, DBN1, DBNDD1, DBP, DCAF12, DCAF13, DCAF16, DCAF17, DCAF4, DCAF5, DCAF6, DCAKD, DCBLD2, DCK, DCLRE1B, DCP1A, DCPH1, DCTD, DCUN1D1, DCUN1D2, DCUN1D4, DCXR,
DDHD1, DDR1, DDX17, DDX19A, DDX23, DDX31, DDX39A, DDX41, DDX42, DDX5, DDX50, DDX51, DDX54, DDX55, DDX56, DEAF1, DECR2, DEDD, DEF8, DEK, DENND2B, DENND2C, DENND4B, DENND4C, DENND6A,
DENND6B, DENR, DEPDC4, DERL2, DERPC, DESI2, DET1, DFFB, DGAT1, DGCR6L, DGCR8, DGKD, DGKQ, DGKZ, DGLUCY, DHCR24, DHFR, DHFR2, DHRS13, DHRS7, DHTKD1, DHX30, DHX36, DHX40, DHX58,
DHX9, DICER1, DIDO1, DIMT1, DIP2A, DIP2C, DIPK1B, DIS3L, DISP2, DLAT, DLEU1, DLG4, DLGAP4, DLGAP5, DLK2, DLL1, DMAP1, DMWD, DMXL2, DNA2, DNAAF10, DNAAF19, DNAAF3, DNAAF5, DNAAF8,
DNAAF9, DNAI1, DNAJA1, DNAJA2, DNAJB1, DNAJB14, DNAJB2, DNAJB4, DNAJB6, DNAJC1, DNAJC2, DNAJC21, DNAJC25, DNAJC25-GNG10, DNAJC30, DNAJC5, DNAJC7, DNASE1, DNER, DNLZ, DNM1, DNM1L, DNM2, DNM3, DNMBP,
DNMT1, DNMT3A, DNPEP, DNPH1, DOC2A, DOCK10, DOCK3, DOCK7, DOHH, DOK4, DOLPP1, DOP1B, DPF3, DPP10, DPP8, DPP9, DPY19L1, DPY19L3, DPY19L4, DR1, DRAM1, DRAP1, DRAXIN, DRC10, DRC4,
DRG1, DRG2, DSCC1, DSE, DSN1, DST, DSTYK, DTNB, DTNBP1, DTWD1, DTX1, DTX3L, DTYMK, DUS1L, DUS2, DUSP14, DUSP16, DUSP2, DUSP22, DUSP28, DVL1, DVL2, DVL3, DYNC1LI2, DYNC2H1,
DYNC2I1, DYNLL2, DYNLRB1, DYNLT2, DYNLT2B, DYRK2, DYSF, DZANK1, E2F1, E2F2, E2F4, E2F6, E2F8, E4F1, EBAG9, EBPL, ECE1, ECH1, ECHDC2, ECI2, ECPAS, EDARADD, EDC4, EDEM1, EDF1,
EEF1A2, EEF1AKMT2, EEF1D, EEF2, EEF2KMT, EEFSEC, EEIG2, EFCAB14, EFHB, EFHC1, EFNA3, EFNB2, EFTUD2, EGLN2, EHBP1L1, EHMT1, EID2B, EIF1, EIF2AK4, EIF2B1, EIF2B3, EIF2B5, EIF2D, EIF2S1, EIF2S2,
EIF3A, EIF3B, EIF3D, EIF4A1, EIF4EBP2, EIF4EBP3, EIF4ENIF1, EIF4G1, EIF4G2, EIF4H, EIF5A, EIF5B, ELAC1, ELAPOR1, ELAVL1, ELAVL3, ELF1, ELF4, ELL2, ELMO1, ELMOD1, ELMOD2, ELOA, ELOB, ELOC,
ELOF1, ELOVL1, ELOVL2, ELOVL5, ELP5, EMB, EMC10, EMC4, EMC7, EMC8, EME2, EML1, EML3, EML5, ENAH, ENDOD1, ENDOV, ENGASE, ENO1, ENOPH1, ENOSF1, ENPP1, ENPP3, ENTPD5, ENTPD6,
ENTR1, EP300, EP400, EPB41L1, EPB41L2, EPB41L5, EPC1, EPC2, EPG5, EPHA5, EPHB3, EPHX1, EPHX2, EPS15L1, ERAL1, ERBIN, ERCC5, ERF, ERGIC3, ERICH1, ERICH5, ERMARD, ERN1, ERRFI1, ERVK3-1,
ESCO1, ESPL1, ESYT1, ESYT2, ETF1, ETFB, ETNK2, ETS1, ETS2, ETV3, ETV5, ETV6, EVA1B, EVA1C, EVI5L, EWSR1, EXD1, EXD2, EXO5, EXOC2, EXOC7, EXOC8, EXOG, EXOSC1, EXOSC3,
EXOSC5, EXOSC8, EXOSC9, EXT1, EXT2, EXTL2, EXTL3, EZH2, EZR, F12, F3, FABP5, FADS2, FAF1, FAF2, FAHD1, FAM107B, FAM110A, FAM110C, FAM117A, FAM117B, FAM120B, FAM124A, FAM131C, FAM13A,
FAM149A, FAM168A, FAM168B, FAM169A, FAM171A1, FAM171A2, FAM171B, FAM174B, FAM174C, FAM177A1, FAM182B, FAM184A, FAM187A, FAM193B, FAM216A, FAM219A, FAM220A, FAM222A, FAM222B, FAM227B, FAM228B, FAM241B, FAM3C, FAM50A, FAM53B,
FAM53C, FAM76B, FAM78A, FAM78B, FAM81A, FAM89A, FAN1, FANCA, FANCC, FANCD2, FANCI, FAR1, FARP1, FARP2, FARS2, FASTKD5, FAT1, FBF1, FBH1, FBN1, FBRS, FBRSL1, FBXL12, FBXL14, FBXL16,
FBXL19, FBXL2, FBXL3, FBXL5, FBXO15, FBXO21, FBXO25, FBXO3, FBXO31, FBXO34, FBXO36, FBXO41, FBXO42, FBXO43, FBXO45, FBXO48, FBXO5, FBXO6, FBXO7, FCHO1, FCHSD2, FCMR, FCRLB, FDXR, FEM1B,
FGD3, FGD4, FGF11, FGF18, FGF20, FGF9, FGFR1, FGFR1OP2, FGFR3, FGFR4, FGGY, FHIP2A, FHIP2B, FHOD1, FIG4, FIP1L1, FIRRM, FIS1, FITM2, FIZ1, FKBP1A, FKBP2, FKBP5, FLII, FLNB,
FLT1, FLT3, FLVCR1, FLYWCH1, FMC1, FMN2, FMNL1, FMNL3, FMO5, FNBP1, FNBP4, FNDC3B, FNIP1, FNTA, FOXA3, FOXJ1, FOXJ2, FOXK1, FOXK2, FOXM1, FOXN3, FOXN4, FOXO3, FOXO6, FOXP1,
FOXRED1, FRA10AC1, FRAS1, FRAT1, FRAT2, FRG1, FRMD3, FRMPD1, FRS3, FST, FUBP1, FUBP3, FUCA1, FUZ, FXR2, FYCO1, FYTTD1, FZD3, FZD5, FZD6, FZD7, FZD8, FZR1, G2E3, G3BP1,
G3BP2, G6PD, GAA, GAB2, GABARAP, GABARAPL2, GADD45B, GADD45G, GAK, GALK1, GALNT10, GALNT3, GALNT6, GALT, GAMT, GAPDH, GAPVD1, GAREM2, GARIN5A, GARS1, GAS1, GAS7, GASK1A, GATA2, GATAD2A,
GATAD2B, GATD1, GATM, GBA1, GCA, GCC2, GCH1, GCLC, GCLM, GCN1, GCNT1, GDAP1, GDF11, GDPD5, GDPGP1, GEMIN4, GEMIN5, GEMIN7, GEN1, GET4, GFER, GFM2, GFOD2, GFPT1, GFUS,
GGA1, GGA2, GGA3, GGACT, GGCX, GGPS1, GGT7, GHITM, GID4, GIGYF2, GIN1, GIPC1, GIPC2, GIT1, GIT2, GJA3, GJC1, GLB1, GLB1L, GLCCI1, GLI3, GLMP, GLRX3, GLRX5, GLT8D1,
GLT8D2, GLTP, GLUL, GMEB1, GMEB2, GMFG, GMPPA, GMPPB, GNA11, GNA13, GNAI2, GNAL, GNAO1, GNAZ, GNB1, GNB1L, GNB5, GNE, GNG4, GNL1, GNL3, GNPDA1, GNPTAB, GOLGA1, GOLGA3,
GOLGA4, GOLGA7B, GOPC, GPAA1, GPAM, GPAT3, GPAT4, GPATCH2L, GPATCH3, GPATCH8, GPBP1, GPC1, GPCPD1, GPD1L, GPHN, GPI, GPN3, GPR137, GPR137B, GPR137C, GPR146, GPR160, GPR161, GPR176, GPS2,
GPSM2, GPT2, GPX4, GRAMD1A, GRAMD1B, GRAMD1C, GRB2, GRHL1, GRHL3, GRIN1, GRIN2C, GRIN3B, GRINA, GRK2, GRK3, GRK5, GRK6, GRPEL1, GRSF1, GSDME, GSE1, GSK3A, GSK3B, GSKIP, GSN,
GSR, GSTCD, GSTK1, GSTM4, GSTP1, GSTZ1, GTF2A1, GTF2B, GTF2H1, GTF2H3, GTF2I, GTF3A, GTF3C3, GTF3C5, GTF3C6, GTPBP10, GTPBP8, GTSE1, GUK1, GUSB, GVQW3, GXYLT1, GYG1, GZF1, H1-5,
H2AC11, H2AC20, H2AC4, H2AZ1, H2AZ2, H2BC17, H2BC21, H2BC26, H2BC4, H3-3A, H3C1, H4C1, H6PD, HABP4, HACD2, HADH, HAGH, HARBI1, HASPIN, HAUS5, HAX1, HBP1, HCFC1R1, HCFC2, HCN1,
HCN2, HCN3, HDAC5, HDDC3, HDGF, HDGFL2, HDGFL3, HDHD2, HDHD3, HDHD5, HEATR6, HEBP2, HECTD2, HECTD3, HECTD4, HELZ, HEMK1, HENMT1, HERC5, HERPUD1, HEXA, HEXB, HEXD, HEXIM2, HEY1,
HEY2, HFM1, HGH1, HGSNAT, HHAT, HIBADH, HID1, HIF1A, HIF1AN, HILPDA, HINT1, HINT3, HIPK1, HIPK2, HIRA, HK1, HLA-C, HLA-DMA, HLCS, HLF, HMGB1, HMGN1, HMGN2, HMGN4, HMOX2,
HNRNPA0, HNRNPA2B1, HNRNPAB, HNRNPD, HNRNPDL, HNRNPF, HNRNPH3, HNRNPK, HNRNPU, HOMER1, HOMER3, HOOK2, HOOK3, HOXA7, HP1BP3, HPF1, HPS4, HPS5, HPS6, HRAS, HRH3, HS1BP3, HS2ST1, HSCB, HSD11B1L,
HSD11B2, HSD17B4, HSD17B6, HSDL2, HSF1, HSP90AA1, HSPA14, HSPA4, HSPA4L, HSPA9, HSPBP1, HSPD1, HSPE1, HSPE1-MOB4, HSPG2, HSPH1, HTR7, HTRA2, HYAL2, HYOU1, ICA1, ICA1L, ICMT, ID2, ID3,
IDE, IDH1, IDH3B, IDI1, IDUA, IER2, IFI27L1, IFNAR1, IFNGR2, IFRD1, IFRD2, IFT122, IFT140, IFT20, IFT25, IFT27, IFT81, IFT88, IGF2BP3, IGF2R, IGFBP3, IGSF3, IGSF8, IGSF9B, IK,
IKBKG, IKZF2, IL15RA, IL17D, IL17RA, IL18R1, IL1RAP, IL4I1, IL5, ILDR2, ILF3, ILK, ILRUN, IMMP2L, IMP3, IMP4, IMPA1, IMPA2, IMPDH1, INAFM1, INCENP, INF2, ING3, ING5, INHBB,
INKA2, INO80, INO80B, INO80B-WBP1, INO80C, INPP4A, INPP5A, INPP5E, INPP5F, INSIG1, INSR, INSYN1, INTS1, INTS10, INTS12, INTS13, INTS14, INTS15, INTS6, IPO11, IPO13, IPO5, IPO8, IPO9, IPPK,
IQCE, IQCH, IQCK, IRF1, IRF2BP2, IRF2BPL, IRS1, IRX3, ISG20, ISG20L2, ISL2, ISM1, ISM2, ISOC1, ISY1, ITFG1, ITGA6, ITGA9, ITGAE, ITGAV, ITGB3, ITGB4, ITGB7, ITM2C, ITPA,
ITPK1, ITPKA, ITPKC, ITPRID2, ITPRIP, ITPRIPL1, IVD, IWS1, JADE1, JAK2, JAK3, JAKMIP1, JAM3, JARID2, JDP2, JKAMP, JMJD1C, JMJD4, JOSD1, JPH1, JPT1, JRKL, KANK1, KANSL1, KANSL2,
KARS1, KAT14, KAT6B, KAT7, KATNA1, KATNAL2, KBTBD11, KCNAB2, KCNC1, KCNH1, KCNH2, KCNIP4, KCNJ2, KCNJ4, KCNK3, KCNQ5, KCTD10, KCTD12, KCTD13, KCTD15, KCTD17, KCTD18, KCTD19, KCTD2, KCTD20,
KCTD21, KCTD5, KCTD6, KCTD9, KDELR1, KDM1A, KDM2B, KDM3A, KDM3B, KDM4B, KDM4D, KDM5B, KDM6A, KDM8, KDSR, KEAP1, KGD4, KHDRBS1, KHK, KHSRP, KIAA0232, KIAA0319L, KIAA0513, KIAA0753, KIAA0930,
KIAA1143, KIAA1328, KIAA1549, KIAA1958, KICS2, KIF15, KIF16B, KIF17, KIF18B, KIF1B, KIF21A, KIF22, KIF26A, KIF26B, KIF27, KIF2A, KIF2C, KIF3A, KIF3C, KIF9, KIFBP, KLC1, KLC2, KLF10, KLF14,
KLF16, KLF2, KLF6, KLHDC10, KLHDC2, KLHDC4, KLHL17, KLHL18, KLHL2, KLHL21, KLHL22, KLHL25, KLHL27, KLHL35, KLHL36, KLHL5, KLHL7, KLLN, KMT2A, KMT5A, KNOP1, KNSTRN, KPNA1, KPNA2, KRABD2,
KRAS, KREMEN1, KRT10, KRT10-AS1, KRTAP16-1, KRTCAP2, KSR1, KSR2, KTN1, L3HYPDH, LACTB, LAMP1, LAMP3, LAMTOR1, LANCL2, LAP3, LAPTM4A, LARP1B, LARP4B, LARP6, LASP1, LATS1, LATS2, LCA5L, LCMT1,
LCOR, LCORL, LDB1, LEMD1, LEMD2, LEP, LEPR, LEPROT, LEPROTL1, LETM1, LGALSL, LGR4, LHPP, LIAS, LIAT1, LIFR, LIG3, LIG4, LIMD1, LIMS1, LIN37, LIN52, LIN7B, LIN7C, LINC02693,
LIPT1, LIPT2, LMAN1, LMF2, LMNA, LMNB2, LMNTD2, LMO4, LMO7, LNX2, LOC730098, LONP1, LPCAT3, LPCAT4, LPGAT1, LPIN2, LRATD2, LRBA, LRFN2, LRFN4, LRGUK, LRIG1, LRP2BP, LRP3, LRP5,
LRP5L, LRP8, LRR1, LRRC1, LRRC23, LRRC27, LRRC36, LRRC40, LRRC41, LRRC42, LRRC46, LRRC58, LRRC7, LRRC75A, LRRC8B, LRRC8D, LRRFIP2, LRTOMT, LRWD1, LSM1, LSM14A, LSM2, LSM3, LSM5, LSM7,
LSM8, LSP1, LSS, LTAP1, LTBP2, LTBP4, LUC7L, LUC7L2, LYPLA1, LYRM4, LYRM9, LYSET, LYSMD2, LZIC, LZTR1, LZTS1, MACIR, MACROH2A1, MAD2L2, MADCAM1, MADD, MAEL, MAFB, MAFF, MAGEF1,
MAGI3, MAGOHB, MAK16, MALT1, MAML1, MAML3, MAN1A2, MAN1C1, MAN2A2, MAN2B1, MAN2C1, MANF, MANSC1, MAP1LC3B, MAP2, MAP2K1, MAP2K4, MAP2K5, MAP2K7, MAP3K1, MAP3K10, MAP3K11, MAP3K20, MAP3K3, MAP3K4,
MAP3K9, MAP4, MAP4K2, MAP4K4, MAP6D1, MAP7D1, MAPDA, MAPK1, MAPK12, MAPK4, MAPK6, MAPK8, MAPK9, MAPKAPK3, MAPKAPK5, MAPRE2, MAPT, MARCHF10, MARCHF2, MARCHF3, MARCHF6, MARCHF7, MARF1, MARK2, MARK3,
MARK4, MARS1, MARVELD1, MAST1, MAT2A, MATCAP2, MATR3, MAZ, MBD1, MBD2, MBD3, MBD3L1, MBD4, MBD5, MBLAC2, MBNL1, MBOAT1, MBOAT7, MBP, MBTPS1, MC5R, MCCC1, MCF2L, MCF2L2, MCL1,
MCM2, MCM4, MCM6, MCM9, MCMBP, MCOLN1, MCPH1, MCRIP1, MCRIP2, MCU, MCUB, MCUR1, MDFI, MDGA1, MDH2, MDM2, MDM4, MECP2, MED11, MED12L, MED13, MED13L, MED15, MED16, MED17,
MED23, MED25, MED26, MED29, MED30, MEF2A, MEF2B, MEGF10, MEGF9, MEIS1, MELTF, MEMO1, MEPCE, MERTK, MESD, MESP1, METAP1, METAP1D, METRN, METRNL, METTL17, METTL18, METTL21A, METTL25, METTL25B,
METTL26, METTL27, METTL4, METTL5, METTL8, METTL9, MEX3A, MEX3D, MFAP3L, MFN2, MFSD6, MGA, MGAT1, MGAT4A, MGAT5, MGAT5B, MGME1, MGMT, MIA2, MIA3, MICAL1, MICAL2, MICAL3, MICALL1, MICALL2,
MICOS13, MICU2, MIDEAS, MIEF2, MIF4GD, MIGA2, MIMS1, MIMS2, MINDY2, MINK1, MINPP1, MIOS, MIS12, MIS18A, MISO1, MISP3, MKI67, MKKS, MKNK2, MKRN1, MKRN3, MLEC, MLF2, MLLT1, MLLT10,
MLLT3, MLNR, MLST8, MLXIP, MLYCD, MMAB, MMP14, MMP25, MMS19, MNAT1, MND1, MNS1, MNT, MNX1, MOB1B, MOB4, MOCS2, MOGS, MOK, MON2, MORC3, MORN1, MORN5, MOSPD3, MPC1,
MPC2, MPG, MPHOSPH6, MPHOSPH9, MPI, MPLKIP, MPND, MPP3, MPPE1, MPST, MPZ, MRGBP, MRM1, MRM2, MRPL10, MRPL11, MRPL19, MRPL20, MRPL3, MRPL33, MRPL38, MRPL39, MRPL4, MRPL40, MRPL43,
MRPL44, MRPL51, MRPL54, MRPL58, MRPL9, MRPS15, MRPS16, MRPS18B, MRPS2, MRPS27, MRPS31, MRPS34, MRPS5, MRPS6, MRPS7, MRRF, MSH3, MSH5, MSI2, MSL1, MSL2, MSMO1, MSRB1, MSTO1, MT-ND6,
MT2A, MTA1, MTA3, MTCL1, MTCL2, MTDH, MTERF3, MTERF4, MTF1, MTFP1, MTG1, MTG2, MTHFD1L, MTHFD2, MTHFD2L, MTHFR, MTHFS, MTMR10, MTNAP1, MTPAP, MTRES1, MTRFR, MVB12A, MVB12B, MVK
